# riboflavin transmembrane transporter activity

Organism: Sus scrofa
Source: Gene Ontology annotations
Aspect: molecular function
Evidence codes: IBA biological aspect of ancestor; IEA electronic annotation; ISS sequence or structural similarity

Enables the transfer of riboflavin from one side of a membrane to the other. Riboflavin (vitamin B2) is a water-soluble B-complex vitamin, converted in the cell to FMN and FAD, cofactors required for the function of flavoproteins.

Genes annotated directly (6):
- SLC52A3 (solute carrier family 52 member 3): enables, IEA; IBA
- ABCG2A (ATP binding cassette subfamily G member 2A): enables, IBA; ISS
- A0A900QS94: enables, IBA
- RTBDN (retbindin): enables, IBA
- SLC52A2 (solute carrier family 52 member 2): enables, IEA; IBA; ISS
- SLC22A14 (solute carrier family 22 member 14): enables, IEA

Identifier: GO:0032217
Parent terms: is a vitamin transmembrane transporter activity
